# PMC10036342-Table 1.docx-0-ALK ALK

Organism: Homo sapiens
Source: Enrichr library Rummagene kinases
Set type: gene sets mined from supplementary tables of open-access papers
Resource: https://rummagene.com/

Genes (11):
- LTB (lymphotoxin beta)
- CSF3R (colony stimulating factor 3 receptor)
- PRDM1 (PR/SET domain 1)
- JAK2 (Janus kinase 2)
- TENT5C (terminal nucleotidyltransferase 5C)
- TRAF2 (TNF receptor associated factor 2)
- GFI1 (growth factor independent 1 transcriptional repressor)
- RASA2 (RAS p21 protein activator 2)
- CCND1 (cyclin D1)
- SOCS3 (suppressor of cytokine signaling 3)
- DIS3 (DIS3 exosome endoribonuclease and 3'-5' exoribonuclease)

Study: PMC10036342
